Gene set: KLF4
Species: Homo sapiens
Database: Harmonizome dataset JASPAR Predicted Human Transcription Factor Targets 2025
Description: Kruppel-like factor 4 (gut).  (NCBI Entrez Gene Database, 9314)
Link: https://ncbi.nlm.nih.gov/gene/9314
Set type: transcription factor
Association: target gene-transcription factor associations predicted using known transcription factor binding site motifs
Measurement: association by computational motif search

Genes (2500):
ZNF200, SLC25A6, TUBGCP2, ASMTL, DHRSX, ZBED1, TMEM87B, CFAP410, SLC39A13-AS1, PTPRN2, B4GALNT4, PRR20E, PCBP3, CTAG1B, NCAPH2, SHANK1, LRIG1, TTLL12, GTPBP6, PAOX, TLE2, CST3, CHD6, CDC42EP5, CHKB,
RNF212, OLFM2, SLC75A1, MAGEA1, TFDP1, SHANK3, LOC102724428, ELF2, MAZ, LRFN1, WIZ, KLK6, PRSS33, RASGRP2, FARP2, PANX2, ASPG, POLR2J3, NOTCH1, RAB3B, UNC13D, KLHL21, LRRC4B, H4C15, CTDSPL,
CHTF8, DERPC, ZBTB2, HCN2, MED16, JAZF1, RBFA, DCHS1, TULP1, CACNA1H, LONP1, TBCD, CACNA2D3, MAOA, TNIP2, KLHL26, AGPAT3, MIA3, SCYL1, COL6A1, FIGNL2, RAD21L1, KCNH2, CYP27C1, PDGFA,
BEX2, RFPL3, RAB40B, ADCY6, FAM9A, SUN1, IQANK1, TOR1A, POFUT2, ETF1, ATXN1, SLC17A7, FBXO36, RORA, TAL1, GDF11, H3C7, CHCT1, PRKCA, USP12, TMSB15C, NRXN2, MAP1LC3B, PPP3CA, LNX1,
RCOR1, CSNK1D, ZFR2, RHOXF2, TAF5L, IFT25, TCF7L2, LAMC1, RAPH1, SHD, NUCKS1, KMT5B, TNNI3, KCNJ11, USP49, FMNL3, GPR173, SSC5D, TDRP, ATXN2L, SAP130, HMGA1, TMUB1, NMT2, SSBP2,
BAIAP2, ELFN1, CACNG6, CRLF1, ZBTB18, CASKIN1, GRID1, URB2, TXNDC5, DSC3, ISYNA1, CALY, MRPL41, CDKN2A, DOK7, MAPK8IP2, AFDN, USF2, NOTCH2NLB, ELFN2, GPR153, ADGRB1, USP48, RGS9BP, TMEM253,
HMGN1, ALKAL2, POTEB3, COX6B2, SEMA6B, SYNCRIP, SCO2, ARHGAP39, MAPK3, TMEM59L, LY6H, PACSIN2, STX2, PATZ1, GPC1, SALL1, TSTD1, C3, GDNF, C1D, GPRIN1, USP22, CERS1, IGSF3, ATP2B4,
DENND4A, CHST9, PHF23, LMNB2, ZNF395, MFSD12, CYRIA, PRKAR1B, EGLN3, NRAS, FLRT1, MAP3K9, RPH3AL, CBX2, SETD5, CDON, CLASP1, PPP1R1B, PER3, CBX4, CTXN1, MYBPC2, ZNF784, MCRIP1, CRTAC1,
FAM171A2, RET, TGFBRAP1, LMF2, SEL1L3, LAMA1, LOC102724560, RAMP3, UBE2QL1, UNKL, ANKRD36B, UBIAD1, SHC2, ASAP3, FBXL3, KCNH8, MECOM, CT45A8, ABL2, HSPG2, ZNF787, PHF13, CDYL2, CACNB1, PHIP,
SYCP2, KMT2C, RNPC3, BRD4, HOXC10, CDH15, FAM131B, TPPP, SLIT3, ANKMY1, NLRP3, DUX4, RCAN2, ATP4A, NFATC1, CHST1, TCF3, PRICKLE1, REV1, SLC25A23, PMEPA1, FBN3, UBXN6, CCNQ, PCYT2,
MTRR, WNT6, NBPF10, YBX2, VCY, NUMBL, FOXP4, CMIP, HDHD3, SMIM10L2B, TMEM255A, LRRC3, GNG7, HELZ2, SOX1, SLC26A1, LRRC75A, NONO, NTAQ1, NTRK3, GALNS, DPEP3, POGZ, DZIP1L, PCGF3,
DACT3, CAMSAP1, CPNE7, ANKRD50, CASZ1, POTEF, SMARCA1, GPR161, TMEM271, MEX3B, CORIN, KPNA1, PITPNM3, DOCK11, CSNK2A2, DNAAF3, KDM5B, FBXL16, PXMP2, PPP1R1A, ANKRD36C, EEPD1, KCNQ3, KCTD9, SUMO2,
LRRC42, DIRAS1, PIP4K2B, SEC16A, FAM168A, HNRNPA2B1, PLEKHA7, LRRC27, RSRC1, PNMA6E, SAMD4A, SH3BP4, AXIN2, FAM171A1, SPPL3, PCSK1N, AP1S3, BRD10, KCNJ4, L1CAM, KDM1B, TPMT, LPAR2, CYTH1, UBQLN4,
STRN4, WNT10A, TAOK3, PALM, ADAM11, TCFL5, PTGIR, ZNF480, SPDYE10, EZH2, SPTBN1, GNPDA1, MMP23B, TRPM5, KCNQ1, ZNF148, ADGRL1, SCUBE1, SHISA9, RMI1, ZSWIM9, QTMAN, BCL11B, ELAVL3, UNCX,
ZCCHC24, ZBTB12, CDH2, PCBP1, DKK3, PKD1, RAPSN, CLCF1, GALNT9, GGN, MARCHF9, WDR81, TELO2, CTAG2, GRB10, SEMA7A, ZNF768, USP35, CT45A10, GPR155, TSPY10, DENND1A, LGALS12, HNRNPC, RRAD,
JAG2, GNG4, MCF2L, RHPN2, ACTRT3, H3C13, BEGAIN, KCNN4, PPP4R1, ATP5PD, PARD3, SHANK2, MYO1E, WIPI1, ATP5F1D, AGPAT2, XKR4, REEP6, FEM1C, ELL2, DLGAP3, TMSB15B, TLE5, PRDM8, EPPK1,
KDELR2, DPCD, ARHGDIA, SRCIN1, MED22, DRC4, SLFN11, ZBTB22, FNBP1, OTUD7A, LRRC3C, ZNF592, GATD1, SAMD1, TMCC3, CDKN2D, CLSTN1, ZBTB9, GOLGA6L22, BLACAT1, IL11, PLAG1, PNMA6F, SPRED3, H2AB2,
PNCK, CLTCL1, B3GAT1, PTPRN, KIAA0930, PDE4C, CUX2, DNMT3A, ATRX, DAPK3, PHF2, MYL9, FRRS1L, EDF1, VDR, XPO1, STAU1, RAB6B, SOCS1, SLC6A4, TXNL4A, FAM217B, LARP4B, ABHD12, HOXC8,
MYO18A, NFYB, AGRN, CEP170B, ACE, ULK4, ID2, ZNF337, RBM24, HBA2, E2F8, RALY, HAUS7, HDAC3, RELL2, SLC38A2, PAXIP1, UBL4A, ATP2B3, FOXP1, ANKRD29, SDK2, IGLON5, TEAD4, TSEN54,
PNPLA3, DGKE, AHDC1, MEMO1, PITPNA, GRIFIN, LY75-CD302, ANHX, HACL2, ARL4C, FGF19, ZFPM1, DYRK1B, ZNF846, CCNI, SCAMP2, STK32C, MZT2A, CD99, KANSL1, BMP2K, SLC9D1, PLPPR3, DCUN1D2, NOTCH3,
PTGER1, DBN1, HCST, TSSK3, POLR1A, INPP5A, TSNARE1, MYO9A, BRD1, PPIE, HRH3, ANKRD44, TRERF1, SLC6A3, DOP1B, COG1, ACVR2B, STX1A, SYT13, PYCR3, KCTD11, PXDC1, GAL3ST3, RRM2B, LPAR1,
ITIH5, GNAQ, PTBP3, RNASET2, YWHAG, UFSP1, ZSWIM6, GINS1, HMX3, RPL7A, ENAH, SCAF4, MAPK12, MERTK, UBR5, RAP1GAP, INO80D, DOCK6, AKT3, CCDC158, CEND1, ADAMTS10, SSX2IP, NRBP2, KCNA7,
TMED1, BID, UNC79, BTBD7, RGS19, OPRL1, CYB561, RARG, ZBTB20, SPTSSA, ZNF71, CERS6, RASGEF1A, FUT7, GJA4, ANKRD13B, SLC25A25, KATNAL2, CREB3L4, LARP1, BRME1, MAD2L2, PRKCZ, TMEM120A, ATP6V1E2,
POU3F1, SIX5, FLOT1, TMEM88, SCAI, AP3D1, COPZ2, ITGA5, LAMTOR3, ARF3, STX6, DDX6, INHBB, USP13, SMKR1, CYTH3, LMBR1, HYOU1, FBXL14, HTR1D, TSEN34, JAK1, TVP23C-CDRT4, RPUSD1, NRCAM,
SYT5, ZIC2, AKT2, NAB2, RGS12, YWHAE, PPIP5K1, TMEM200C, CAMKV, DHX15, TPPP3, MBOAT2, PLXNB1, RHOG, SLC43A2, CHD1, TJP2, SHROOM2, KCNC3, BCLAF3, TAMALIN, ATXN10, PABPC1L2B, MAPKAPK2, CHRM1,
HOXA4, SNTG2, FOSL1, EMD, POU6F1, DUSP13B, NPIPA8, ASTL, PCSK4, RCAN1, SMCO4, DPYSL2, PNMA2, SGCB, NEMP1, PIEZO1, KHSRP, WNT7A, MYLK3, NXN, ZNF274, POLE, COL5A3, ZNF524, USP34,
RELA, TOX3, ERFE, SEMA4G, MAFG, DDN, GLB1L2, ASPNAT, ZDHHC11B, KLF10, SULT4A1, HRNR, RGS17, CDK4, MRC2, NDRG2, GNG12, SEMA5A, ACAN, SMG1, SBNO1, MAP3K1, PPP1R13B, ZBTB17, RICTOR,
LOXL4, FYTTD1, PXDN, LYPD2, PRR36, KLF12, ST20-MTHFS, EEFSEC, FADS6, MMP17, HOMER3, IGDCC3, RPS6KA3, GAK, CASKIN2, HSPA1A, PCSK7, POU2F2, KMT2B, KCTD7, VIPR2, ADCY9, FLT4, LSM14B, SEMA4D,
AK8, LTBP3, IGDCC4, SKIDA1, KCTD21, CELF3, MAP3K12, ABI1, STK32A, DUSP9, GOLGA6L25, EIF5A2, GNG13, ADAMTSL5, AMDHD1, CD209, ZNF703, NCKAP1, FSTL3, ZNF385A, CEP55, QSOX2, CDC42EP4, PLIN3, SDC4,
PIGU, TEX2, MAPK11, CPNE1, RAB11FIP4, CLUL1, ILRUN, ZHX1, SP4, GPR143, DNLZ, CD63, UBTD2, ALS2CL, TMEM200B, SLBP, FAM193A, SCARF2, FGF3, NPAS2, ACOT7, JAKMIP1, ELF4, NXPH4, LRATD2,
TUBA4B, MSL3, ANKRD33B, ARHGAP35, POLR1D, MMP24, PEBP4, FAM219A, FAM89A, ZBTB45, GPSM1, SYNE3, RBFOX3, DPEP2, LCORL, VPS9D1, DIPK1C, GAB2, COL4A4, IQSEC2, PPP1R9B, SLC35B2, NOL4L, RARRES2, PRRT4,
NCALD, PKMYT1, TMTC4, MMP28, STK39, C2CD4C, UPF2, ICOSLG, BAHD1, ARL8A, TMTC1, HR, FXYD6-FXYD2, PSMD13, SIRT3, PRAG1, CPAMD8, INSR, ABCD1, MAGEA3, FKRP, TRPM4, LGI2, RASSF2, NFRKB,
RAPGEF1, WDR1, PKP3, ATP9A, RNF157, CADM4, RSPO3, FBLIM1, TMEM175, ASAP1, SLC41A2, ARHGAP21, PRDM10, CIMIP3, KNDC1, CD99L2, MEX3D, EDIL3, JPH1, SLC4A11, INSYN1, HMGB2, TMEM18, C1QTNF5, ZNF367,
COL18A1, HNRNPR, GRIP2, SMIM1, BATF3, CHCHD7, SLC34A3, TAF9, AK6, ATXN3, SH2D3A, MAFA, PGBD5, PRIMA1, NKX2-1, CFAP90, FKBP8, PAQR7, PPAN-P2RY11, STN1, EPOR, BNC1, ENO3, CT45A7, BCOR,
MEGF6, BTBD2, TMEM141, RFPL2, RRBP1, NLGN2, TRMT61A, KLF16, TEX28, TKTL1, FLII, USP36, P4HA3, DESI2, ICAM5, CSRNP1, EPB41L2, SUSD6, ACSF2, CAMK2G, TRPV4, PAXX, RPRML, PYGM, PIANP,
CDIP1, DAXX, ATXN7L3, FLOT2, TRIM46, ANP32E, PLIN4, GRIPAP1, PIM2, IGF1R, KCND3, ZNF557, MBD3L3, GPANK1, MOSPD1, EIF4E, CRYGN, POMGNT2, SNX33, PHF21B, ORC4, EHMT2, AK3, CNTN4, PLEC,
IGF2BP1, USP9X, NIPSNAP1, ASIC4, BARX1, TMCC1, UBE3C, BICD2, GJA3, B3GNT9, CYBA, CPSF7, SDHAF2, COL4A3, KCNIP2, SLC25A37, GOLT1A, BCAT2, PDS5A, DBNDD1, SPIB, POLGARF, SOX13, OLFM1, CD55,
SDK1, ANO9, LAMA5, FAM110C, HBA1, ELMO1, SPI1, NCOA3, PATJ, KLHL29, RHOD, NUDT16, TNS3, BCL3, ENTHD1, THRB, GFPT1, SCN3B, CNKSR3, NCKAP5L, ANKRD40, HSD17B14, TTC9, DPYSL4, PCDH1,
LSM5, AVL9, BACH2, CDC42BPB, FGF21, TTC7B, DUSP7, CLDN7, DLK2, BBLN, VEGFB, GXYLT1, ZFP36, NAPB, E2F2, IQSEC1, AK7, PUSL1, PROCA1, ITGB2, MAGEA2B, SORCS3, SDC3, NRIP1, KCNC2,
COL11A2, STRBP, ATP2A3, RPS6KA5, IRS1, RHOBTB1, SLC1A2, SYT7, GJD3, ZMIZ2, FOS, CCDC85C, APP, PSD2, MSLN, SMAD9, ARFGEF2, TEC, CASTOR1, ADAMTS16, HES4, PLA2R1, SYCE1, RPL15, LRP6,
RHEB, MTUS1, SOAT2, COBL, SLC22A23, USF3, CORO1C, CCDC88C, PCBD1, ATOSB, SNAP91, FAM25G, EGR1, CLIP1, TCEA2, SFMBT2, MSRB1, EIF4EBP1, ZFAT, MEAF6, RTP3, OSR1, LRIG3, HIP1, TLCD3A,
RAP1GDS1, RAD21, SHISA6, SPIN2B, ONECUT2, UNC93B1, LMX1B, DUSP3, MACROH2A1, WDR59, NRG3, RIMS2, EBF4, MC5R, CFAP20, MTCH1, DDAH2, HDAC10, FAR2, PURG, SLC15A3, PHPT1, ST3GAL2, TIMP2, SLC25A1,
MPC2, KLHDC3, BRD3, POLK, FBN1, FOXO6, TMEM52, DEAF1, ABHD11, DCAF5, KPNA4, NANOS1, LOC390937, UBE2G1, FBRSL1, NKD1, PRICKLE2, LILRA6, KCNH3, SAMD10, NACAD, SLC44A4, ANXA6, ZNF605, CHFR,
HJURP, HDGFL3, ISY1-RAB43, ABCB10, PEMT, CHRND, SAMD14, EHBP1L1, PPP2R5A, HDAC7, PPP1R35, SP7, DNM1, VAV2, DVL2, EZH1, SLITRK2, SPATA2L, FOXL2NB, FOXL2, RRAGD, STK10, PRDM12, NTAN1, CACNA1G,
SYNRG, GSK3B, BLOC1S2, DENND1B, VKORC1L1, SACK1H, GPR68, TCERG1L, EIF6, NR3C2, CACNA1S, SEC63, STAC2, FZD5, SUMO1, MBD5, FGFR2, NHSL3, IRF2BP2, PLA2G2C, ROGDI, KLF13, KLF15, RBFOX2, ADGRB3,
B4GALNT1, HDAC4, PPP1R3G, PKN2, TMBIM6, GIT1, SLC66A2, RASA4, RASA4B, ABHD17B, MDGA1, HNRNPUL2, SLC6A20, UQCC5, SLC9A7, POTEI, KIAA1958, H2AZ1, IFT46, MRPL38, ZNF236, CAPRIN1, ASMT, WNT3A, TENT5A,
STARD13, NAIF1, IRF2, NME3, PPP2R1B, ARGLU1, ATP8B2, GMEB2, ADIPOR1, NMNAT2, ATL2, TCAF2, PNMA5, PITPNM2, GPBP1, KMT2D, EEF1A2, STAU2, BICDL2, TNNT1, BAK1, MIMS2, SNAI1, NTNG2, ADAM33,
CHST14, TFEB, MLXIPL, SDC1, PPP1R12C, ELOVL6, DLG5, INTS3, CBLN1, ESRP1, FOXP2, PAWR, KCNK9, ZFYVE1, SQLE, JMJD6, TLCD2, BCL6B, SH3PXD2B, MYZAP, CRLF3, PGAM4, PLCD1, POTEG, AVPR2,
CCN3, MAGEA12, CSAG1, DIP2C, LRCH2, TEX22, NALCN, FBXL13, GOLGA3, LHX9, CDT1, SPOP, SOD2, FST, TPSG1, FAM78A, KCNMA1, AKAP8, KPNA2, PITPNM1, RGS11, MAX, CBL, PBX3, EHD2,
XPO6, SEPHS1, GMFG, BSPH1, TRIM3, PHGDH, SMIM44, WRN, NFE2, COPZ1, TMED7-TICAM2, ULBP3, SLC12A7, SRMS, COL1A1, HSPBP1, PRSS56, NKX3-2, CASK, NGB, CD8B2, CARD10, TXNDC11, IBA57, PPY,
FBXL8, HES7, KCNH4, ZNF316, PWWP2A, SPATA31A6, CHRFAM7A, ARMCX2, RALGDS, COPB1, HSPE1-MOB4, SCRT1, PDZD4, SRSF2, KLHL22, TBXT, MSI1, ST8SIA3, TVP23A, WNT11, ADM2, NCAPD3, FNDC5, CXXC1, STK24,
SIVA1, GMPPA, NUAK1, TTC28, SCX, NKX6-2, RNF38, PROKR2, SCAMP5, LHX3, NCOA6, NCOR2, AFAP1, DHCR24, HSF1, BOP1, UTF1, HAND2, RNF103-CHMP3, CD164L2, ADSS2, MROH6, DRC5, NPPC, METRN,
PFKL, SORCS2, AP4M1, ATG9B, IFFO2, LLGL1, FAM193B, WTIP, AMFR, HACD2, FBXW7, SLC25A29, ELOB, DTX1, EDN3, RELL1, PANK4, AMH, WNT7B, ZZZ3, AGPAT4, COMMD7, NFKBIA, FSTL1, CEP43,
TNFSF12-TNFSF13, ZNF443, SH2D5, CHKA, DAGLB, SIM2, SMAD7, FAM241B, NALF1, CELSR3, NEIL2, HHIP, TMEM256, TMEM187, SLC5A7, XKR7, FUT1, KANK3, GKN1, PRR12, MARCHF6, EPHB2, ST6GAL2, SNAI3, TOLLIP,
RMND5A, TIE1, PEAR1, SLAIN1, CIMAP1B, B3GALT1, KCNQ4, ARPIN-AP3S2, TKT, MNT, ZNF333, ADGRE3, PCDHA4, SMIM29, DDTL, INSM1, SRRM4, ZNF667, AKIP1, DENND2B, EHMT1, DHRS12, CHI3L1, SDCCAG8, FBXL15,
FAM120A, LRRC75B, ANKRD11, ZEB2, NCBP3, SERINC5, SLC9A3, TMEM184A, NAT14, PYCR2, DGCR2, NAA38, PRKAA2, PLPP3, TCN2, PES1, USP6NL, MTA3, KCNT1, ASPH, WAPL, NEDD8, NEDD8-MDP1, GMPR2, SLC6A9,
KIF21A, CHRNB4, CNRIP1, MSL1, CPNE2, ADRA2C, C1QL4, DGKD, CDK19, LRRC71, NPTX1, ELOVL7, KLHL14, PPDPF, RAB29, CD24, TTC7A, CCNE2, COMMD3-BMI1, UBE2R2, ADM5, SELENOW, SIK3, TJP1, PHLDB3,
SGCE, CTNNAL1, DIDO1, CDC34, CNN3, RUVBL1, MYO10, KRTAP5-11, STON2, CENPT, ELL, UBTF, PPFIA2, PSME4, BAIAP3, AKR1B10, SCAF1, SH3BP2, TFR2, ADCY8, CFP, ANAPC4, GLI2, AEBP1, MEF2D,
MBOAT7, MTA2, ALPP, POTEB, SLC29A2, PDLIM1, KLF6, ARHGAP12, CAMK1D, FRS2, RNF208, AIFM3, MTCL2, CX3CR1, MPP3, PRKAA1, GLS2, GALE, DOK4, METTL27, ANKRD35, PLCB3, MAP2K2, TMC6, TSPAN9,
FGF22, MICALL2, AUTS2, PTPN3, PALM2AKAP2, KRABD3, CCDC40, SYT15, RAB11FIP1, IRF6, ZC3H7A, MELTF, RTN4RL1, UBE2N, TRIM8, CPLX1, SMAD2, SAR1A, ADCY7, APBA1, SP9, LMNA, DCAF1, SOX18, INPP4B,
C1QTNF6, JAM2, FKBP10, P3H4, ELOVL2, TMEM132B, KCNQ2, INO80, CCDC38, GFI1, SEPTIN6, SYNGAP1, UBE2M, AP1G2, YPEL2, ACADVL, MYDGF, UNG, OMA1, PSMG2, SPIRE1, LEP, MIXL1, NUB1, ZFP36L1,
TRMT2A, RABEP2, JMJD8, TTC39A, HSD17B4, ERAP1, LKAAEAR1, ICMT, MBNL3, DARS1, NOSIP, HS3ST5, OPRK1, GIPC1, PROC, DICER1, SFTPA2, PARD6G, TMEM130, APEH, DSCAM, PRODH, TNFSF4, NCAM2, NFAM1,
COL9A2, WEE2, DENND11, REPS1, IRX4, ACVR1C, ARFGAP1, CST5, RAB35, CDK2AP1, SLC7A1, UBE2H, KRT19, COPRS, EPHA2, NELL1, PRELP, CCDC57, COLEC12, GSAP, CCNK, PTCHD1, LHX4, HELZ, SLC22A16,
AFAP1L2, KCNE3, ZNF629, SIGIRR, IZUMO4, USP54, ACOT12, FBXO41, NRTN, KANK2, SPATA31A7, SPATA31A5, DERL2, CEP57, UGDH, WIPF1, SLC17A5, ZDHHC20, TRIM33, FBXO3, PJA2, CLINT1, MYCBP2, PRKCE, LRRC32,
LRRC8E, GAD2, MOB1A, MYO1D, ISCA2, ZNF146, CEP72, SLC12A4, CLDND2, CHRM4, APOE, LGALS7B, GSC2, CASTOR2, SLC4A7, TPTEP2-CSNK1E, PKN1, NSMF, SYNE1, MYH9, SYT3, NGF, PRSS51, IRX1, CTSZ,
NUP210, SLC35G5, LRP12, TTC9C, CLPTM1L, KREMEN2, SH3GL1, UBE2J2, DCUN1D3, ERI2, SHB, ADAP1, HECW2, ST8SIA6, CERK, SLC39A3, ANK1, ZNF827, ERRFI1, TMEM243, CDV3, SPNS2, TGFB3, OCA2, SP3,
SLC2A8, NUMA1, LBHD2, SMURF2, PDE7A, CDC25C, DRAM1, COL11A1, APOLD1, RBMS1, ZNF652, DLGAP4, RTN2, CSNK1G1, LMCD1, AP2A1, BIRC6, SPG7, COX6A2, AXIN1, C1QTNF8, PHACTR3, UCK1, CDK6, LGR4,
ADCK2, FN3KRP, FOXC1, NFIX, NUFIP2, TUG1, GATA1, SLC1A4, DLL3, HS6ST1, TMEM240, GRIK3, GRIN2C, LRP8, KCNS2, ZBTB7C, NKX2-8, LRTOMT, LRRC51, RAN, PHF21A, NSD3, RBM14-RBM4, TCF7, HERC3,
CEP95, NBPF14, TRIM29, SPTAN1, WNT10B, YY1, SEC14L3, FXYD5, LYNX1, PSMG1, PEG10, COX7A1, ZMYND10, NEFH, FKBP5, MRPL30, SNX14, SYT2, FAHD1, CIZ1, LRRC45, SESN1, CEP57L1, NHS, PRKRA,
PJVK, DIPK2A, ZBTB7B, LFNG, LDHD, POLR2J, NHERF1, MAGEA4, CPT1B, ANKS6, EP300, PRKAG2, SHISA5, GFRA3, MKNK1, MOB3C, BTC, SLC24A3, GRIK4, EXPH5, APOO, TRABD2A, MYCL, PEA15, KCNK13,
OVOL1, RIMS3, METRNL, PDE2A, FBXO17, SBK2, SORBS1, CHTF18, CDK13, ERO1A, OC90, RRP12, CCL1, CTTNBP2, ANKLE2, HOOK2, MPZ, EPB41L4B, RAB22A, TREX2, DPPA2, TMEM114, CDCA2, TMIE, SERTAD3,
PARP1, EMC3, LAD1, SLC6A17, HOXC13, SLC7A4, ZYX, ACYP2, QRICH1, SH3KBP1, VANGL2, POC1B-GALNT4, SHOX2, LRRC23, HSF4, FBXO44, MPO, TNFRSF1A, ZDHHC14, ALKBH4, ENTREP3, DENND4B, MINDY4, RBBP8NL, ADD2,
CCT3, KIAA0040, CHRNE, SPAM1, ZBED4, TCEAL8, FDXR, PGF, EDA2R, CDK17, EBNA1BP2, AJAP1, IGF2BP2, PBRM1, RHBDF1, RPL8, MIER2, PRPF31, TFPT, NT5C3A, CLIP2, RIPK2, CTDSP2, ZNF260, WDR86,
LRRN2, HSPE1, ZMAT1, MEX3A, SLC16A6, YY1AP1, SLC35G4, S1PR5, SLC44A2, CACNA2D2, NNMT, COL8A2, USP46, PLEKHG3, NAPSA, CHEK2, TENM4, PBX2, PHF10, OSBPL1A, GSE1, NPLOC4, CTIF, LGI3, SFTPC,
CNOT12, PLD6, TMEM82, RBM15, LHX1, PRICKLE4, NUDT7, PER1, PDZD2, DTNB, RYK, TFAP2A, NPHP4, MAP3K6, YIF1A, MTMR12, FYCO1, IRX2, WNT9A, PLAGL1, EFS, GDPD2, RBM4B, ACKR5, ANKRD60,
COPS7B, EGFLAM, IER2, STX10, PKDCC, SMIM17, ASIC1, TMEM61, SNED1, RGS16, RIPOR3, KRIT1, PTGR3, DNAJC14, FNDC4, RIPK4, SMPD3, ALX4, ARHGEF39, SBF2, MMD2, MAB21L4, DENND2D, PPP1R14C, SLC25A22,
RRP9, SPRN, UXS1, PPP1R1C, SALL4, SEC14L2, BRCC3, DOCK7, SCAPER, DEXI, AIRE, CKM, PLPP2, SFMBT1, DTD1, MCOLN3, ANPEP, SH3D19, CREBBP, HNRNPD, APCDD1L, ADCY4, TP73, GNL1, SOCS6,
STK40, ZNF625, FRMPD3, ACAA1, REL, MARCKSL1, DNAJC22, TRPM7, RAB20, BTG3, QDPR, S100A10, TCF19, CCHCR1, SNAPC4, MIS12, MRTFA, RIMS1, VEZF1, FUOM, ITSN2, SS18L1, HS3ST6, NETO2, H2BC4,
SCMH1, PSMB10, SHISAL2A, RFNG, TMEM119, IGFALS, MFSD6, ZNF808, CORO2B, HNRNPA0, CRHR2, SOBP, HP1BP3, ACTN1, NCOA2, KCNG3, ADAMTS8, HES6, TIMCC, DNMBP, KLF3, SYTL2, RELN, EEF1AKMT2, THNSL2,
HECTD4, CIAO3, LHX6, FZD10, OAT, BRF1, NTN3, ZNF521, DNAJC21, BNC2, CRLF2, FBXL20, CD5, NPC2, TTC6, OPTN, SEC22C, RFX8, R3HDM2, DUSP16, SAP25, ABLIM2, PPIL6, GAB3, CHSY1,
RANGAP1, SNRPD2, YES1, MCTP1, TLCD4-RWDD3, FRMD3, SORT1, STX5, ZFR, SELENON, THAP12, PGP, LHFPL6, WDR27, MPRIP, PPP1R3F, TLN1, CSRP2, MAP4K3, GLTP, AMMECR1L, TOP2B, YWHAZ, NAA80, DDX19B,
AARS1, COPG2, THAP11, PTPN21, FOXA1, FLCN, AHCTF1, FAM174C, MYBPH, ANXA11, PHLDA2, ENTPD2, GRIN3B, LHB, ITPK1, RAD17, CASP3, TTC34, TSPAN32, RIC1, AHNAK2, PLPPR2, PHKA2, SOCS3, PLXNB2,
C1QL1, ANKRD28, DGCR6L, BPTF, ATG12, CDCP1, GPRIN2, RFX4, TEKTIP1, DHH, CCDC9B, CACNB4, ZNF792, GATA5, SPTB, SQSTM1, GADD45G, GAPDH, DRC3, ARID3B, GBX1, RASAL3, DUOXA1, IL1RAPL1, FOXD2,
FADD, SAT2, GPR157, RASSF3, NCDN, FTL, NOVA2, MYORG, PRSS36, ENTREP2, RBM12, INCA1, THAP8, WDR62, MTDH, HDDC2, S1PR2, CLOCK, HOXB9, PDGFC, CCER2, HPN, BEND7, SMG5, TMEM79,
GOLGA6D, GOLGA6B, FAM167A, TTC27, NPIPA2, RAP1GAP2, HARBI1, KRTAP10-11, RAB1A, MEGF11, WASF2, BAG1, KIAA0319L, FCHSD2, SLC8A2, ADAMTS4, MMP11, LAMTOR2, TNS1, LRWD1, SEPTIN1, HOOK1, TRIM6-TRIM34, WNT4, ANTKMT,
CNTFR, CCT7, KRT18, AGO2, ASGR1, URGCP-MRPS24, EMILIN3, RPRD1A, MEF2A, MATN2, RNF24, APBB1, CYP11B2, DUSP4, LINGO1, LCNL1, DVL1, EPX, GDPD5, LYSMD4, RAX2, SEZ6, NUP43, PTPMT1, DCTD,
CCDC102A, ZNF697, SYT6, IVNS1ABP, JRK, HLA-C, TCEAL6, EPN1, TCEA3, SLC6A16, LYPLA1, QKI, BLTP2, LGALS9C, SLC25A51, ZBTB7A, ETFB, KDF1, AURKAIP1, LRFN2, CCDC8, HBEGF, KCNK17, ERN2, COL7A1,
PDLIM7, CBX6, EPB42, TCEAL5, KAT2A, ABCC3, SLC7A5, ECHS1, SCML2, MMP15, EVI5L, FANCE, ARFGEF3, FHOD1, MDM2, TOR2A, PTPRCAP, REEP5, SOX8, LMF1, PGAP3, MUC1, CNBP, PIGQ, NHLRC4,
ATP8B1, ATP6V1A, CABP7, GEMIN7, CCDC92B, DPF1, SETD3, RGPD6, LIN54, TNFRSF25, BAG6, NUDT11, PIGP, SV2C, OTUD4, TRPV3, DEDD, PPP1R14B, RAX, DNAH2, SLC48A1, TUBB4A, PDLIM3, CASP2, DRD1,
MAP3K2, PHYKPL, B4GALT4, CACNG7, GAMT, SMAD6, PSD4, NABP2, TEDC2, LCAT, HACD1, KRTAP10-10, NT5DC3, ARL3, SFXN2, TCL1B, ENTPD5, USP28, TRIO, FXYD7, SLC15A4, TSHZ2, ABO, NKAIN4, ZDHHC9,
NXT1, XKR6, CD47, PTCH1, FGFR3, WRAP73, KIDINS220, ELOVL1, IMMP2L, SERF2, RENBP, RELB, BCL7B, GRIK5, RUFY2, SURF1, SURF2, RHBDF2, CADPS2, HDAC9, ZGPAT, RNASEH1, CCDC93, TNFRSF14, ZNF511-PRAP1,
MTPN, KLHL25, VSTM4, PRDM4, TGIF2-RAB5IF, LAGE3, SLC45A3, PDE9A, APCDD1, PLSCR1, LZTS3, BSDC1, MPPED2, ZNF852, PRR5, EML2, ZNF598, NPW, PARP3, PPA1, MYBBP1A, TLX3, FOSL2, BIK, ALAD,
ASCL1, ALKBH2, ELAVL1, FGF16, ZNF644, ZFTRAF1, WBP2NL, DAZ3, DAZ1, HCFC1, TMEM239, TRIR, B4GALT6, RGS7, MADCAM1, ANKRD13D, RGS10, EPB41L3, DFFB, CEP104, CRTC2, ZFAND2A, PPP2R2A, FOXD3, TMPRSS9,
RBPMS2, RAB11FIP2, FGD5, NAP1L4, SEZ6L, SPRED1, FOXK1, HPS1, ZNF511, CSNK1G2, SLC7A10, DAGLA, PPARA, UAP1, NUP153, OGA, INA, TMEM54, CHST8, GRAMD2A, SETD1B, PROK2, WHRN, DYNC1LI2, TXN2,
HOXA10, HOXA10-HOXA9, USP24, LY6L, NTN4, MAP6D1, SOX2, LINS1, MYO5A, DLEU7, COL23A1, CR1, VDAC1, DSTYK, PUS1, TCF20, RAB5B, NTSR2, GPHRA, CDC42BPG, LAMA4, OXGR1, GFOD1, RUSC2, B3GALNT2,
LRRC41, DHDDS, SIN3A, KCNH6, CENPV, LPIN2, PMF1-BGLAP, TIGD5, FANCA, CDK9, PPP1R2B, SLC52A2, LRRC4, HID1, MTA1, RASGEF1C, MVB12B, KRT9, GVQW3, PUDP, FAT1, NKX2-4, IGFBP4, CYP2U1, ASH1L,
MSTO1, DIO3, STYK1, MAPK9, CXCR3, SLC4A1, RNF126, CCDC3, VPS26C, CACNG2, CORO6, MLLT3, FAM236C, WNK1, FAM47E-STBD1, MFAP4, DMTN, PROZ, DNMT3B, MKRN1, BRSK2, HECTD3, RLBP1, DGKI, HAGH,
RRS1, HYAL3, HNRNPL, SHROOM1, RBX1, PITX1, DIPK1A, GPR12, GRIN2B, MRGPRX3, CUEDC1, SPESP1, PTGIS, TANC2, CATSPERQ, DHRS13, SRSF4, NSUN5, FNIP2, HCN3, TP53RK, RTN4RL2, GPR158, ATOX1, ERCC8,
NDUFAF2, IFITM5, TMC4, SACK1E, ARHGAP1, CACFD1, AGO4, SYSRN, KCNB2, FGR, CNOT6L, LCN8, OPLAH, UBE3A, TPBGL, TCF15, TMEM215, IFI27L2, ANKRD63, HMGCL, LPCAT4, MYH6, BHLHA15, GALP, PGRMC2,
TREML2, PELI1, RFFL, UBQLN1, AQP3, TUBA1A, EIF3J, SYNC, MMACHC, CSNK1E, MACIR, ADAM10, FBL, SNX30, FXYD3, DGLUCY, IFT81, KLK5, OCIAD2, LYNX1-SLURP2, HDAC8, AQP7, PRRT2, SLITRK4, HIC1
